mitochondrial complex III deficiency nuclear type 9
Rattus norvegicus, Alliance of Genome Resources disease annotations

A mitochondrial complex III deficiency that has material basis in homozygous mutation in the UQCC3 gene on chromosome 11q12.

Identifier: DOID:0080118
Synonyms: MC3DN9
Parent terms: is a mitochondrial complex III deficiency
Evidence codes: IEA electronic annotation

Associated genes (2):
- LOC120093241 (ubiquinol-cytochrome-c reductase complex assembly factor 3-like): implicated via orthology, IEA based on UQCC3 (Hsa)
- Uqcc3 (ubiquinol-cytochrome c reductase complex assembly factor 3): implicated via orthology, IEA based on UQCC3 (Hsa)
